GO term: manganese ion transmembrane transport
Species: Sus scrofa
Database: Gene Ontology annotations
Description: A process in which a manganese ion is transported from one side of a membrane to the other by means of some agent such as a transporter or pore.
Identifier: GO:0071421
Synonyms: manganese ion membrane transport; transmembrane manganese transport
Parent terms: is a manganese ion transport; is a monoatomic cation transmembrane transport
Child terms with annotated genes: mitochondrial manganese ion transmembrane transport (1)
Aspect: biological process
Evidence codes: IBA biological aspect of ancestor; IEA electronic annotation

Genes annotated directly (1):
- TMEM165 (transmembrane protein 165): involved in, IBA

Genes annotated directly: involved in, IEA (5):
- SLC11A1 (solute carrier family 11 member 1)
- SLC39A8 (solute carrier family 39 member 8)
- ATP2C2 (ATPase secretory pathway Ca2+ transporting 2)
- TRPM2 (transient receptor potential cation channel subfamily M member 2)
- ATP2C1 (ATPase secretory pathway Ca2+ transporting 1)
